# sleep

Organism: Macaca mulatta
Source: Gene Ontology annotations
Aspect: biological process
Evidence codes: IBA biological aspect of ancestor; IEA electronic annotation; ISS sequence or structural similarity

Any process in which an organism enters and maintains a periodic, readily reversible state of reduced awareness and metabolic activity. Usually accompanied by physical relaxation, the onset of sleep in humans and other mammals is marked by a change in the electrical activity of the brain.

Genes annotated directly (2):
- HCRT (hypocretin neuropeptide precursor): involved in, IBA
- MCHR1 (melanin concentrating hormone receptor 1): involved in, IEA; ISS

Identifier: GO:0030431
Parent terms: is a multicellular organismal process
